Transcription factor: Bcl6 (B cell leukemia/lymphoma 6)
Organism: Mus musculus
Source: TFLink, small-scale evidence

Targets (18):
- Batf (basic leucine zipper transcription factor, ATF-like): inferred by curator [TRRUST]; PMID 24863065, 29087512
- Bcl6 (B cell leukemia/lymphoma 6): chromatin immunoprecipitation assay, inferred by curator [GTRD, TRRUST]; PMID 29087512, 27924024, 12407182
- Cdkn1a (cyclin dependent kinase inhibitor 1A): chromatin immunoprecipitation assay, inferred by curator [GTRD, TRRUST]; PMID 24586582, 29087512, 24269670, 27924024
- Cdkn1b (cyclin dependent kinase inhibitor 1B): inferred by curator [TRRUST]; PMID 29087512, 24269670
- Cdkn2b (cyclin dependent kinase inhibitor 2B): inferred by curator [TRRUST]; PMID 24586582, 29087512
- Csf1r (colony stimulating factor 1 receptor): chromatin immunoprecipitation assay, inferred by curator [GTRD, TRRUST]; PMID 29087512, 27924024, 15860730
- Gadd45a (growth arrest and DNA-damage-inducible 45 alpha): chromatin immunoprecipitation assay, inferred by curator [GTRD, TRRUST]; PMID 29087512, 24269670, 27924024
- Gata3 (GATA binding protein 3): chromatin immunoprecipitation assay, inferred by curator [GTRD, TRRUST]; PMID 23053511, 29087512, 27924024
- Hdac7 (histone deacetylase 7): chromatin immunoprecipitation assay, inferred by curator [GTRD, TRRUST]; PMID 11929873, 29087512, 27924024
- Ifng (interferon gamma): inferred by curator [TRRUST]; PMID 19631565, 29087512
- Il17a (interleukin 17A): inferred by curator [TRRUST]; PMID 19631565, 29087512
- Il9 (interleukin 9): inferred by curator [TRRUST]; PMID 24879792, 29087512
- Myc (Myc proto-oncogene, bHLH transcription factor): inferred by curator [TRRUST]; PMID 29087512, 24269670
- Prdm1 (PR domain containing 1, with ZNF domain): chromatin immunoprecipitation assay, inferred by curator [GTRD, TRRUST]; PMID 29087512, 22406686, 27924024
- Rorc (RAR-related orphan receptor gamma): chromatin immunoprecipitation assay, inferred by curator [GTRD, TRRUST]; PMID 19631565, 29087512, 27924024
- Slc9a1 (solute carrier family 9 (sodium/hydrogen exchanger), member 1): inferred by curator [TRED]; PMID 17202159
- Socs2 (suppressor of cytokine signaling 2): chromatin immunoprecipitation assay, inferred by curator [GTRD, TRRUST]; PMID 24892698, 29087512, 27924024
- Tbx21 (T-box 21): inferred by curator [TRRUST]; PMID 19631565, 29087512
